# replication fork arrest

Organism: Gallus gallus
Source: Gene Ontology annotations
Aspect: biological process
Evidence codes: IBA biological aspect of ancestor

Any process that stops, prevents, or reduces the frequency, rate or extent of DNA replication by impeding the progress of the DNA replication fork. Replication fork arrest is one of the 'quality control' processes ensuring that DNA-dependent DNA replication occurs correctly. DNA replication fork arrest during DNA-dependent DNA replication is not known to occur outside of cases where a replication error needs to be prevented or corrected.

Genes annotated directly (2):
- TIMELESS (timeless circadian clock): involved in, IBA
- TIPIN (TIMELESS interacting protein): involved in, IBA

Identifier: GO:0043111
Synonyms: negative regulation of DNA replication at replication fork barrier; replication fork blocking; replication fork stalling
Parent terms: is a DNA-templated DNA replication maintenance of fidelity; is a negative regulation of DNA-templated DNA replication
